Disease: autosomal dominant intellectual developmental disorder 56
Species: Rattus norvegicus
Database: Rat Genome Database disease ontology annotations
Description: An autosomal dominant intellectual developmental disorder that is characterized by global developmental delay, intellectual disability and in most cases hypotonia, delayed walking, poor fine motor skills, and poor or absent speech that has material basis in heterozygous mutation in the CLTC gene on chromosome 17q23.
Identifier: DOID:0080226
Synonyms: autosomal dominant mental retardation 56; CLTC-RELATED CONDITION; INTELLECTUAL DISABILITY, AUTOSOMAL DOMINANT 56; MRD56
Parent terms: is a autosomal dominant intellectual developmental disorder
Evidence codes: ISO sequence orthology

Genes annotated directly (1):
- Cltc (clathrin heavy chain): ISO from OMIM; ISO from ClinVar PMID:25741868
